Organism: Homo sapiens
Source: Enrichr library Rare Diseases AutoRIF Gene Lists
Set type: genes associated with a disease
Resource: https://amp.pharm.mssm.edu/geneshot/

Genes (111):
ADM, AGA, ALK, APC, ATF1, BAD, BAX, BCL2, BCOR, BCR, BID, BRAF, BRCA1, C2, C7, CASP3, CASP8, CAV1, CCK, CCNB3, CCND1, CCS, CD34, CD4, CD44,
CD68, CD99, CDK2, CDK4, CDKN1A, CDKN2A, CIC, CXCL12, CXCR4, DDIT3, DUX4, EFS, EGFR, EGR1, ERBB2, ERG, ETS1, ETV1, ETV4, EWSR1, EZH2, FAS, FEV, FGF2, FLI1,
FLII, FOS, FUS, GAN, GFAP, GLI1, HDC, HIF1A, HLA-A, ID2, IGF1, IGF1R, IGFBP3, JAK1, KIT, MDM2, MKI67, MSC, MTOR, MYC, MYCN, MYOD1, NFATC2, NKX2-2, NODAL,
NPY, NR0B1, PARP1, PAX3, PAX7, PDGFB, PDGFRA, PDGFRB, POLE, POR, PTEN, PTGS2, PTS, RAG2, REN, RHO, SCT, SMARCB1, SOX10, SRC, SRI, SS18, SSX1, STAG2, STAT3,
STEAP1, STS, TAF15, TLE1, TLE5, TNF, TNFSF10, TP53, VEGFA, VIP, WT1

Gene set: Ewing's family of tumors
